# GDP-Man:Man(3)GlcNAc(2)-PP-Dol alpha-1,2-mannosyltransferase activity

Organism: Xenopus laevis
Source: Gene Ontology annotations
Aspect: molecular function
Evidence codes: IEA electronic annotation; ISS sequence or structural similarity

Catalysis of the reaction: an alpha-D-Man-(1->3)-[alpha-D-Man-(1->6)]-beta-D-Man-(1->4)-beta-D-GlcNAc-(1->4)-alpha-D-GlcNAc-diphospho-di-trans,poly-cis-dolichol + 2 GDP-alpha-D-mannose = an alpha-D-Man-(1->2)-alpha-D-Man-(1->2)-alpha-D-Man-(1->3)-[alpha-D-Man-(1->6)]-beta-D-Man-(1->4)-beta-D-GlcNAc-(1->4)-alpha-D-GlcNAc-diphospho-di-trans,poly-cis-dolichol + 2 GDP + 2 H+.

Genes annotated directly (2):
- alg11.L (ALG11, alpha-1,2-mannosyltransferase L homeolog): enables, IEA; ISS
- alg11.S (ALG11, alpha-1,2-mannosyltransferase S homeolog): enables, IEA

Identifier: GO:0004377
Parent terms: is a alpha-1,2-mannosyltransferase activity; is a GlcNAc(2)-PP-Dol mannosyltransferase activity
